Adipose multilineage-differentiating stress-enduring cell, Adipose tissue
Homo sapiens, CellMarker 2.0

Cell Ontology: CL:0000034
Papers: Human adipose tissue possesses a unique population of pluripotent stem cells with nontumorigenic and low telomerase activities: potential implications in regenerative medicine. Stem cells and development 2013 (PMID 24256547)
Tissue: Adipose tissue
Condition: normal

Marker genes (3):
- ENG (endoglin): experiment (PMID 24256547)
- SSEA-3: experiment (PMID 24256547)
- THY1 (Thy-1 cell surface antigen): reported as CD90; experiment (PMID 24256547)
